Organism: Mus musculus
Source: Alliance of Genome Resources curated wild-type expression
Aspect: anatomical structure

Genes expressed here (6):
- Aqp1 (aquaporin 1): (TS28, immunohistochemistry) PMID:12031518
- Etl4 (enhancer trap locus 4): (TS23, RNA in situ) PMID:26678520
- Eya4 (EYA transcriptional coactivator and phosphatase 4): (TS27, RNA in situ) PMID:18219393
- Muc5b (mucin 5, subtype B, tracheobronchial): (TS28, knock-in reporter) PMID:28294161; (TS28, immunohistochemistry) PMID:28294161
- Rdh10 (retinol dehydrogenase 10 (all-trans)): (TS22, RNA in situ) PMID:18399539
- Tead3 (TEA domain family member 3): (TS23, RNA in situ) PMID:9671946

Further genes annotated to more specific terms (6):
Fbxo11, Krt8, Npnt, Cfap161, Rarg, Reg3g

Structure: middle ear epithelium
Identifier: EMAPA:35673
Parent terms: is a ear epithelium; part of middle ear
Child terms with annotated genes: pharyngo-tympanic tube epithelium (8)
